InterPro Predicted Protein Domain Annotations
Organism: Homo sapiens
Source: Harmonizome
Protein domains predicted for gene products based on sequence similarity to known domain signatures

PCK1, PCK2 (Phosphoenolpyruvate carboxykinase, GTP-utilising)
DRD5 (Dopamine D5 receptor)
VPS33B (Vacuolar protein sorting-associated protein 33)
BOK (Bcl-2-related ovarian killer protein)
PANX1, PANX2, PANX3 (Innexin)
OAS1, OAS2, OAS3, OASL (2'-5'-oligoadenylate synthase)
VKORC1, VKORC1L1 (Vitamin K epoxide reductase)
ENPP5 (Ectonucleotide pyrophosphatase/phosphodiesterase family member 5)
HEBP1, HEBP2 (SOUL haem-binding protein)
WNT2, WNT2B (Wnt-2 protein)
DARS1, DARS2, KARS1, NARS1, NARS2 (Aminoacyl-tRNA synthetase, class II (D/K/N))
MOCS1 (MoaA/nifB/pqqE, iron-sulphur binding, conserved site)
CFAP77 (Domain of unknown function DUF4483)
NDUFB8 (NADH dehydrogenase [ubiquinone] 1 beta subcomplex subunit 8, metazoa)
CISD1, CISD2 (Iron sulphur domain-containing, mitoNEET, N-terminal)
DHDDS (Di-trans-poly-cis-decaprenylcistransferase-like, conserved site)
MRPL50 (Ribosomal protein L50, mitochondria)
CMTR1 (RrmJ-type ribose 2-O-methyltransferase domain)
METAP1, METAP1D (Peptidase M24A, methionine aminopeptidase, subfamily 1)
CXCR4 (CXC chemokine receptor 4 N-terminal domain)
CATSPER2 (Cation channel sperm-associated protein 2)
ATE1 (Arginine-tRNA-protein transferase, N-terminal)
CLCN6 (Chloride channel ClC-6)
FUOM (RbsD-like domain)
CLPB, TOR2A, TRIP13 (ClpA/B family)
ASPDH (Aspartate dehydrogenase)
CPSF2 (Cleavage and polyadenylation specificity factor 2, C-terminal)
HNF1A (Hepatocyte nuclear factor 1, alpha isoform C-terminal)
DNA2 (DNA replication factor Dna2, N-terminal)
ALOX5AP, LTC4S, MGST1, MGST2, MGST3, PTGES (Membrane associated eicosanoid/glutathione metabolism-like domain)
